# NFKB2 (nuclear factor kappa B subunit 2) (part 2 of 2)

Organism: Homo sapiens
Source: UniBind robust binding sites
Method: ChIP-seq peaks with a well-placed motif match, within 1000 bases of a transcription start site; from most of the collection's experiments

Genes with a site, most supported first, continued:
NFKBID, ENSG00000280194, ALKBH6, ENSG00000248101, LOC101927572, CAPNS1, AC092295.1, ZNF260, ZNF383, SPINT2, RASGRP4, ECH1, HNRNPL, SIRT2, NFKBIB, PAK4, ENSG00000288919, ZFP36, PLEKHG2, MAP3K10, ITPKC, COQ8B, RAB4B, ENSG00000171570, HNRNPUL1,
TMEM91, TGFB1, RPS19, PAFAH1B3, PRR19, MEGF8, SMG9, CEACAM22P, MIR4531, ENSG00000252200, CEACAM16-AS1, ENSG00000288773, BCL3, RELB, GEMIN7, FOSB, VASP, OPA3, EML2-AS1, FBXO46, DMWD, CCDC61, LOC105372424, SLC1A5, MIR3190,
MIR3191, BBC3, BICRA, AC010519.1, BICRA-AS2, CARD8, CARD8-AS1, ODAD1, EMP3, ENSG00000268465, DBP, SEC1P, CA11, PPP1R15A, AC026803.2, CD37, PRR12, RRAS, PRMT1, MIR4749, AC018766.1, TBC1D17, AKT1S1, MIR4750, IL4I1,
KCNC3, NR1H2, KLK8, LOC100133225, SIGLECL1, ETFB, ENSG00000269403, ENSG00000268889, ENSG00000269181, ENSG00000268015, AC010328.1, ZNF765, MYADM, KMT5C, AC020922.4, ZNF865, ZNF583, ZNF587, ZNF837, RPS5, MIR4754, RPL23AP79, LOC105373390, ADI1, LOC124907725,
RNASEH1, RNASEH1-DT, ENSG00000286905, ENSG00000236790, AC092617.1, ID2, TAF1B, RRM2, ENSG00000270488, TRIB2, CYRIA, SMC6, GEN1, MSGN1, LINC01376, LAPTM4A, ATAD2B, UBXN2A, ITSN2, NCOA1, CENPO, PTRHD1, AC012073.1, ENSG00000289567, HADHA,
HADHB, CIB4, AGBL5-AS1, OST4, ENSG00000236099, SNX17, PPP1CB, LOC100505774, TRMT61B, AC016907.2, YIPF4, TTC27, RASGRP3, HEATR5B, GPATCH11, EIF2AK2, PRKD3, PRKD3-DT, ENSG00000235848, CYP1B1-AS1, CYP1B1, RNU6-951P, ATL2, GALM, SLC8A1,
ENSG00000288992, EML4, EML4-AS1, MTA3, HAAO, ENSG00000288886, ENSG00000289082, ZFP36L2, AC010883.1, DYNC2LI1, LRPPRC, ENSG00000288707, PPM1B, ENSG00000273106, ENSG00000285542, MCFD2, MSH2, FBXO11, LOC100506235, PPP1R21, ENSG00000272663, CHAC2, RTN4, RPS27A, CLHC1,
VRK2, AC068193.1, ENSG00000233723, BCL11A, REL, REL-DT, PUS10, PEX13, AHSA2P, COMMD1, EHBP1, VPS54, AC012368.1, ENSG00000270354, LGALSL, ENSG00000223935, AFTPH, MIR4434, LINC02579, ENSG00000288986, LINC01800, SPRED2, LOC105369167, ENSG00000237979, MEIS1,
LOC101927661, LINC01829, PPP3R1, PPP3R1-AS1, APLF, FBXO48, LINC01890, NFU1, AAK1, PCBP1, PCBP1-AS1, PCYOX1, ADD2, OR7E91P, EMX1, DUSP11, DGUOK, TET3, AC073046.1, MTHFD2, INO80B, INO80B-WBP1, WBP1, LBX2, LBX2-AS1,
HTRA2, MRPL19, GCFC2, AC005034.6, AC110614.1, SUCLG1, ENSG00000289076, RNF103, CD8A, IGKC, IGKV1D-42, ENSG00000288960, ENSG00000287362, ASTL, DUSP2, AC012307.1, AC021188.1, NEURL3, ARID5A, RNU7-96P, TSGA10, LIPT1, ENSG00000273155, MITD1, MRPL30,
ENSG00000230140, MAP4K4, IL1R2, IL1R1, IL18R1, MRPS9, MRPS9-AS2, ROSSALIND, AC108058.1, ENSG00000235522, UXS1, LIMS1, EDAR, ACOXL-AS1, BCL2L11, AC108463.2, RN7SL297P, TTL, SLC20A1, ENSG00000237753, IL36G, ACTR3, AC110769.2, ACTR3-AS1, LOC124906194,
INSIG2, DBI, C2orf76, MTATP6P26, RALB, ENSG00000288524, GYPC, CYP27C1, MAP3K2, MAP3K2-DT, LIMS2, GPR17, AC093787.2, MGAT5, MIR128-1, DARS1, DARS1-AS1, CXCR4, ZEB2, ZEB2-AS1, ENSG00000275372, LYPD6B, LOC105373682, NMI, NR4A2,
GPD2, ACVR1C, TANK, ENSG00000224467, DPP4, FAP, IFIH1, GCA, TTC21B, ENSG00000213160, MYO3B, ERICH2, ENSG00000234350, GAD1, AC007405.2, GORASP2, DLX2, DLX2-DT, MAP3K20, SP3, ENSG00000289296, WIPF1, AC010894.3, HOXD11, HOXD4,
HNRNPA3, AC079305.3, MIR4444-1, PLEKHA3, UBE2E3, ENSG00000236153, ENSG00000234663, ITGA4, DNAJC10, MIR1245A, MIR1245B, WDR75, ENSG00000288866, PMS1, ORMDL1, AC006460.1, STAT1, STAT4-AS1, HECW2-AS1, ANKRD44, ANKRD44-AS1, SF3B1, COQ10B, SATB2, SATB2-AS1,
FTCDNL1, TYW5, MAIP1, ORC2, ENSG00000183308, CFLAR, CFLAR-AS1, CASP10, CASP8, SNORD70B, ICA1L, NBEAL1, CD28, INO80D, ENSG00000227946, CREB1, ENSG00000223725, METTL21A, KANSL1L, AC006994.2, AC108066.1, MREG, TMBIM1, CTDSP1, AC021016.3,
USP37, CNOT9, TTLL4, WNT10A, LOC124906119, DNPEP, DNPEP-AS1, AP1S3, DOCK10, TRIP12, FBXO36, ENSG00000289157, RNU6-268P, GPR55, AC012507.3, AC017104.1, PTMA, ENSG00000289018, COPS7B, PDE6D, RNU6-107P, ACKR3, LOC124900521, GPR35, ING5,
SOX12, FAM110A, SNPH, PDYN-AS1, CPXM1, UBOX5, FASTKD5, CDC25B, CENPB, PANK2, ENSG00000229539, RASSF2, CDS2, PCNA, GPCPD1, TRMT6, MCM8, ENSG00000286235, ANKEF1, SNAP25, SNAP25-AS1, JAG1, RBBP9, SEC23B, ENSG00000233492,
ENSG00000279164, NXT1, ENSG00000234832, NAPB, ACSS1, GINS1, NANP, ZNF337-AS1, FRG1BP, BCL2L1, TTLL9, DUSP15, AL121583.1, ASXL1, NOL4L, C20orf144, RALY-AS1, EIF2S2, DLGAP4, TGIF2, DLGAP4-AS1, TGIF2-RAB5IF, RAB5IF, RBL1, AL136172.1,
PLCG1-AS1, RNU6-743P, SERINC3, PKIG, ADA, YWHAB, AL008725.1, STK4, STK4-DT, WFDC5, SYS1, MMP9, CD40, CDH22, ELMO2, NCOA3, ARFGEF2, ZNFX1, ZFAS1, B4GALT5, SLC9A8, AL161937.1, LINC01275, PTPN1, PFDN4,
RAB22A, ENSG00000291067, PSMA7, PPDPF, PTK6, HELZ2, GMEB2, MHENCR, ZBTB46, RNU1-134P, SAMD10, C20orf204, AL355803.1, TCEA2, C21orf91, MIR155HG, MIR155, JAM2, AP001442.1, RWDD2B, ENSG00000232687, CFAP298, CFAP298-TCP10L, IFNAR1, ENSG00000289238,
ENSG00000237945, ENSG00000230212, CBR3, CBR3-AS1, ATP5MFP1, DSCR9, AP001432.1, ENSG00000289445, ENSG00000238141, AP001610.3, TMPRSS3, PDXK, AGPAT3, TRAPPC10, TSPEAR-AS1, AP001469.3, MCM3AP, YBEY, ADA2, USP18, SEPTIN5, KLHL22, AC007731.3, AP000553.9, MAPK1,
PPM1F, ENSG00000224086, ENSG00000228161, LOC124905170, AP000355.1, SNRPD3, GUCD1, GGT1, CRYBB2P1, ZNRF3, OSM, CASTOR1, EIF4ENIF1, YWHAH, YWHAH-AS1, Z82173.1, HMGXB4, AL049747.1, APOL6, MYH9, CSF2RB, RAC2, GGA1, LGALS1, PLA2G6,
ENSG00000291015, CBY1, FAM227A, GTPBP1, APOBEC3B, APOBEC3H, CBX7, RBX1, ZC3H7B, SREBF2, MIR378I, PACSIN2, PARVB, PPARA, BRD1, LOC105377205, BX539320.1, MIR6821, MAPK11, PPP6R2, SCO2, ITPR1, ITPR1-DT, EGOT, LOC124906209,
BHLHE40, ARL8B, SSUH2, ENSG00000291007, OXTR, SETD5, MTMR14, CIDEC, JAGN1, PRRT3, VHL, ENSG00000272410, ENSG00000289763, LINC00852, MIR378B, AC027128.1, HRH1, ENSG00000223398, HDAC11, HDAC11-AS1, SH3BP5, ENSG00000249786, DPH3, OXNAD1, RFTN1,
SGO1, ENSG00000231304, UBE2E1, ENSG00000223791, NKIRAS1, ENSG00000265028, TOP2B, MIR4442, NGLY1, OXSM, ENSG00000232167, RBMS3, OSBPL10-AS1, GLB1, TMPPE, RNU6-1301P, ENSG00000284669, AC099541.1, RPL7AP83, LINC01988, C3orf86P, AC098649.1, LZTFL1, CCR1, DHX30,
MAP4, ENSG00000231884, RNU7-128P, SHISA5, NDUFAF3, DALRD3, MIR425, MIR191, HYAL3, NAA80, RASSF1, RASSF1-AS1, C3orf18, CISH, MAPKAPK3, TEX264, LOC124906237, ABHD14B, ACY1, ALAS1, GNL3, PBRM1, PRKCD, AC097015.1, CACNA1D,
ARF4, ENSG00000272146, SLMAP, DNASE1L3, CEP15, PTPRG-AS1, MAGI1, ARL6IP5, FOXP1, ENSG00000270562, LINC00877, MTCO3P47, PPP4R2, ENSG00000290819, ENSG00000250562, DCBLD2, AC091212.1, LINC00973, TBC1D23, AC129803.1, NIT2, TOMM70, LNP1, TFG, ZBTB11,
ZBTB11-AS1, ALCAM, BBX, LINC01215, IFT57, HHLA2, CIP2A, DZIP3, RETNLB, GCSAM, TBILA, SLC35A5, ATG3, CD200R1, RMP64, NEPRO-AS1, ATP6V1A, NAA50, AC108693.2, QTRT2, CCDC191, ENSG00000242816, ENSG00000243276, ARHGAP31, ARHGAP31-AS1,
POGLUT1, CD80, ADPRH, ENSG00000272967, PLA1A, CFAP91, ENSG00000285585, GSK3B, GSK3B-DT, RABL3, GTF2E1, RNU4-62P, RN7SL172P, ILDR1, CD86, FAM162A, MIX23, SLC49A4, HACD2, ENSG00000239523, ENSG00000244286, SLC12A8, PLXNA1, RAB7A, CFAP92,
GP9, ISY1, ISY1-RAB43, ENSG00000288996, H1-10, ATP2C1, TOPBP1, ENSG00000291042, STAG1, STAG1-DT, NCK1, NCK1-DT, ENSG00000279147, AC018450.1, DIPK2A, RNA5SP144, HPS3, ENSG00000289086, TSC22D2, SLC33A1, ENSG00000284952, LEKR1, ENSG00000289409, LINC00881, CCNL1,
IL12A, NMD3, GOLIM4, AC069243.1, MYNN, PHC3, SKIL, FNDC3B, TBL1XR1, AC117465.1, USP13, PEX5L, FXR1, DCUN1D1, MCCC1, LINC02069, ETV5, RPL39L, BCL6, LPP, LPP-AS2, LOC102724877, LINC01972, LINC01968, MIR3137,
TNK2, ENSG00000224614, UBXN7, UBXN7-AS1, PIGX, CEP19, NCBP2, LRCH3, ATP5ME, MYL5, CTBP1, CTBP1-DT, RNF4, FAM193A, ENSG00000249673, MSX1, GMPSP1, RNA5SP152, ZNF518B, ENSG00000287154, LINC02498, AC025539.1, LCORL, PI4K2B, SEPSECS,
ENSG00000281501, RBPJ, LINC02506, TLR1, KLHL5, AC108471.3, ENSG00000271278, RNA5SP159, TEC, SLAIN2, USP46, CHIC2, SRD5A3-AS1, CLOCK, CEP135, EXOC1-AS1, AC105390.1, ENSG00000251101, COX18, G3BP2, USO1, CXCL10, NUP54, ENSG00000286074, SHROOM3,
AC107072.1, SEPTIN11, ENSG00000289586, CCNI, ENSG00000289496, CCNG2, LOC100421141, LOC101928893, PRDM8, PLAC8, HELQ, MRPS18C, ARHGAP24, PPM1K, PPM1K-DT, RPL21P48, MTTP, DAPP1, PPP3CA, SLC39A8, NFKB1, AF213884.3, UBE2D3, ENSG00000246560, PPA2,
LEF1, CASP6, ENSG00000288913, ENSG00000249519, AP1AR, ENSG00000260526, TIFA, ALPK1, NEUROG2, NEUROG2-AS1, ANK2, CAMK2D, PDE5A, TNIP3, ANXA5, SPRY1, HSPA4L, SCLT1, C4orf33, AC093916.1, NOCT, IL15, ANAPC10, ABCE1, ENSG00000285713,
ZNF827, EDNRA, LINC02507, TMEM184C, ENSG00000251298, FBXW7, MIR4453HG, MIR4453, TRIM2, ENSG00000288637, TMEM131L, ETFDH, C4orf46, PPID, NAF1, TMA16, KLHL2, TMEM192, CLCN3, GALNT7, GALNT7-DT, ENSG00000290017, HMGB2, ENSG00000288728, TEMN3-AS1,
ENSG00000177822, AC108142.1, ING2, ING2-DT, IRF2, IRF2-DT, AC099343.4, ENSG00000271538, CENPU, LINC01093, SLC25A4, SNX25, CFAP97, UFSP2, CFAP96, LPCAT1, MIR4278, MTRR, FASTKD3, ANKRD33B, ENSG00000250106, TRIO, ENSG00000248693, PDZD2, SUB1,
AMACR, ENSG00000289791, DNAJC21, RANBP3L, SLC1A3, NIPBL, NIPBL-DT, ENSG00000248587, LINC00604, AC114977.2, PTGER4, ENSG00000289540, AC008875.1, ANXA2R-AS1, NIM1K, HMGCS1, PARP8, ENSG00000289056, RPS10P12, ENSG00000249843, GZMK, MIR449A, CDC20B, MIR449C, MCIDAS,
IL6ST, IL6ST-DT, RNA5SP185, GPBP1, ENSG00000289152, PDE4D, ERCC8, NDUFAF2, LINC02057, ZSWIM6, ENSG00000288936, KIF2A, ENSG00000288643, SGTB, PIK3R1, ENSG00000248884, ENSG00000249743, FOXD1, POC5, PDE8B, WDR41, ENSG00000250330, JMY, AC026726.1, ENSG00000205464,
POLR3G, MBLAC2, AC123595.1, AC123595.2, GGCTP1, ENSG00000250362, ELL2, AC104123.1, FABP5P5, MIR583, CAST, ERAP1, ERAP2, LNPEP, AC009126.1, CHD1, LOC100289230, ENSG00000272523, ENSG00000289260, FER, PJA2, ENSG00000254106, SLC25A46, CAMK4, NREP,
KCNN2, TICAM2, ENSG00000249249, TNFAIP8, SRFBP1, LINC02201, PHAX, ISOC1, ENSG00000290020, CDC42SE2, RAPGEF6, CSF2, ENSG00000197536, ENSG00000283782, IRF1, TH2LCRR, SHROOM1, ZCCHC10, ENSG00000287054, ENSG00000288758, VDAC1, ENSG00000250564, AC005355.1, RNU6-1311P, SEC24A,
SAR1B, ENSG00000289267, RNU5B-4P, STING1, H3P25, NRG2, PCDHGB2, ENSG00000289478, PCDH1, LARS1, AC022100.1, CD74, SYNPO, SYNPO-AS2, TNIP1, ENSG00000289970, ANXA6, G3BP1, ATOX1, LARP1, MRPL22, PWWP2A, MIR3142HG, CCNG1, ENSG00000254186,
MAT2B, ENSG00000253861, LCP2, LINC01366, STK10, ERGIC1, ATP6V0E1, BNIP1, ENSG00000253172, CPEB4, AC091393.2, RAB24, PRELID1, ENSG00000246334, N4BP3, CLK4, AACSP1, CANX, MAML1, MGAT1, ENSG00000280161, RACK1, SNORD95, DUSP22, ENSG00000287265,
MIR4645, NQO2-AS1, BPHL, ENSG00000270504, ECI2-DT, NRN1, ENSG00000279368, LOC105374901, AL158817.1, SLC35B3, ENSG00000285219, GCNT2, TMEM14C, TMEM14B, TMEM14B-DT, ENSG00000272162, MAK, NEDD9, AL022098.1, THAP12P5, HIVEP1, LOC100130357, CD83, JARID2, JARID2-AS1,
ATXN1, ENSG00000229931, ENSG00000289863, NUP153, ENSG00000272269, TPMT, KDM1B, ENSG00000283408, MBOAT1, ENSG00000227803, E2F3, CDKAL1, KIAA0319, C6orf62, ENSG00000288851, RIPOR2, LOC105374981, CMAHP, SLC17A1, H1-1, ENSG00000224447, H1-2, H2BC4, ENSG00000291336, H1-3,
H4C6, ABT1, H4C9, ENSG00000290032, ZNF184, AL021918.5, LINC01012, H3C10, H2BC14, H2AC14, AL121944.1, AL358933.1, ZSCAN16-AS1, HLA-DQA1, HLA-DQB1, HMGA1, ENSG00000288879, ILRUN, TCP11, ZNF76, MAPK14, BNIP5, CMTR1, ENSG00000204110, ZFAND3,
FOXP4, FOXP4-AS1, TFEB, USP49, CNPY3, ENSG00000287825, SRF, ENSG00000245261, TTBK1, ZNF318, ENSG00000287055, TJAP1, YIPF3, POLR1C, MAD2L1BP, GTPBP2, ENSG00000231881, TMEM63B, MRPL14, HSP90AB1, NFKBIE, CYP39A1, SLC25A27, CD2AP, ENSG00000270761,
RN7SKP116, AL356421.2, EFHC1, PAQR8, ENSG00000216775, LOC730101, CILK1, FBXO9, RPL31P28, GCLC, DST, BEND6, COL19A1, LMBRD1, CGAS, EEF1A1, ENSG00000229862, CD109, CD109-AS1, COX7A2, MYO6, PHIP, AL356776.2, SNX14, ENSG00000218313,
CNR1, PNRC1, PM20D2, PM20D2-AS1, NDUFAF4, PNISR, ENSG00000228506, USP45, PRDM1, AFG1L, RNU6-653P, MICAL1, REV3L, TRAF3IP2-AS1, ENSG00000289925, GJA1, SMPDL3A, HEY2-AS1, NCOA7, LAMA2, SAMD3, EPB41L2, ENPP3, VNN3P, ENSG00000290029,
LINC03002, AL596188.1, MIR3662, MYB, LOC124901407, PDE7B, MAP3K5, PEX7, ENSG00000230533, ENSG00000283265, ENSG00000220412, LINC02539, TNFAIP3, ENSG00000237499, TXLNB, LINC01625, ENSG00000234147, PLAGL1, STX11, AL138916.1, AL138916.2, STXBP5-AS1, ENSG00000217824, UST, ENSG00000236591,
LOC124901426, TAB2, ZC3H12D, GINM1, LRP11, RAET1K, RAET1L, AL078582.1, RPL31P29, SCAF8, ENSG00000218226, DYNLT1, SYTL3, EZR, EZR-AS1, RSPH3, TAGAP-AS1, LOC124901449, PACRG-AS3, QKI, ENSG00000270419, AL136225.1, HNRNPA1P49, RPS6KA2, PRKAR1B-AS1,
ENSG00000225981, MAFK, IMMP1LP3, LFNG, AC092428.1, ZNF890P, ENSG00000188365, AC093620.1, TNRC18, AC006483.2, SNORA80D, RNU6-218P, EIF2AK1, MIOS, ENSG00000272894, RPA3, UMAD1, ENSG00000283549, ENSG00000233108, AC006042.1, LOC105375148, AC004160.1, AHR, LOC101927609, ENSG00000283321,
ENSG00000236318, HDAC9, POLR1F, LOC101927769, CDCA7L, STEAP1B-AS1, IL6, IL6-AS1, TOMM7, ENSG00000286703, SNHG26, IGF2BP3, OSBPL3, SPMIP4, ENSG00000274396, ENSG00000274864, ENSG00000277694, NOD1, KBTBD2, AOAH, AC007349.4, ELMO1, TRGV7, ENSG00000226212, TRG-AS1,
TRGV5P, TRGV3, ENSG00000188185, CDK13, ENSG00000259826, AC005537.1, COA1, POLM, AC013436.1, MYO1G, AC004870.2, ABCA13, IKZF1, VOPP1, BNIP3P42, CRCP, ENSG00000290090, TYW1B, SBDSP1, BAZ1B, BCL7B, CLDN4, EIF4H, GTF2I, HIP1,
HSPB1, ZP3, SEMA3C, ENSG00000233491, TMEM243, DBF4, SLC25A40, AC003991.1, AKAP9, AC000065.2, AC000065.1, CDK6, CDK6-AS1, SAMD9L, AC003092.1, BAIAP2L1, ZNF3, TAF6, CNPY4, MBLAC1, AC073842.2, LAMTOR4, ENSG00000288976, CASTOR3P, NYAP1,
AGFG2, GNB2, POP7, MUC12-AS1, AP1S1, FBXL13, ARMC10, ENSG00000228393, KMT2E, ENSG00000239569, SRPK2, RINT1, SYPL1, NAMPT, NAMPT-AS1, AC005050.3, HBP1, SLC26A4, ENSG00000233705, CBLL1, CBLL1-AS1, DLD, LOC105375448, IMMP2L, IFRD1,
LOC128031837, ENSG00000288640, FOXP2, MDFIC, ENSG00000279086, CAV1, RNA5SP239, ENSG00000275359, ENSG00000276100, ENSG00000004866, MIR6132, ENSG00000275054, FSCN3, MIR129-1, ENSG00000289434, HILPDA, HILPDA-AS1, ENSG00000273184, ENSG00000242588, ENSG00000273270, LOC392787, IRF5, TNPO3, TPI1P2, TSPAN33,
AHCYL2, LOC105375501, ENSG00000290319, ENSG00000278055, AC008264.2, AC008154.1, AKR1B15, CYREN, AC083862.3, CNOT4, TRIM24, UBN2, RNU6-797P, BRAF, RNY3, KRABD3, ZNF775, KCNH2, TMUB1, MIR3907, LINC01003, ENSG00000217825, INSIG1, INSIG1-DT, RNF32,
RNF32-DT, LMBR1, MIR153-2, PPP1R3B, ENSG00000248538, ENSG00000253695, PINX1, FAM167A, AF131216.5, NEIL2, LONRF1, SGCZ, AP006248.6, MTUS1, SLC39A14, RHOBTB2, CHILL1, LOC254896, ENSG00000284956, LOXL2-AS1, ENSG00000253535, MIR6876, PPP2R2A, PBK, LOC100130612,
POFUT3, AC084024.3, PLEKHA2, GPAT4, ENSG00000253133, ANK1, ENSG00000271938, ENSG00000289603, AP3M2, AC103724.3, PLAT, IKBKB, IKBKB-DT, POLB, CHRNA6, FNTA, AC103769.1, PCMTD1, ENSG00000228801, AC064807.3, LINC02984, ATP6V1H, RP1, YTHDF3, ENSG00000270673,
PDE7A, ENSG00000272192, MYBL1, AC021785.1, LINC01603, KCNB2, TERF1, STAU2, PKIA, IL7, ENSG00000285744, HEY1, LINC01607, TPD52, ZBTB10, RMDN1, PARAIL, RIPK2, NBN, OTUD6B, OTUD6B-AS1, GEM, VIRMA, VIRMA-DT, CFAP418,
CFAP418-AS1, STK3, RN7SKP85, RNF19A, ENSG00000253666, PABPC1, YWHAZ, ENSG00000253395, ZNF706, RRM2B, ENSG00000246263, KLF10, LOC101927245, ENSG00000253669, AZIN1, ENSG00000289653, RPL5P24, FZD6, LOC105369147, EIF3H, UTP23, RAD21, RAD21-AS1, MIR3610, COLEC10,
AC016405.2, ZHX2, ENSG00000272384, NTAQ1, ATAD2, AC135166.1, SQLE, SQLE-DT, CASC11, PVT1, MIR1204, RNVU1-32, MIR1207, MIR5194, LOC124902027, TMEM71, ENSG00000261220, PTK2, DENND3-AS1, PLEC, SCRT1, FBXL6, SLC52A2, VPS28, RN7SL395P,
ENSG00000231808, SMARCA2, RFX3, ENSG00000232104, ENSG00000288963, AL354977.2, ECM1P1, MIR101-2, AL158147.1, PLGRKT, AL162253.1, UHRF2, GLDC, KDM4C, AL513412.1, AL596451.1, NFIB, NFIB-AS1, ZDHHC21, TTC39B, PSIP1, HAUS6, DENND4C, MLLT3, CDKN2A,
CDKN2B-AS1, MOB3B, ENSG00000285103, RIGI, APTX, DNAJA1, B4GALT1, B4GALT1-AS1, GALT, ENSG00000258728, ENSG00000215199, DNAJB5, ENSG00000279489, PIGO, PIGO-AS1, LOC101926948, CCDC107, RMRP, CREB3, TLN1, MIR6853, MELK, ZBTB5, SLC25A51, ALDH1B1,
FRG1HP, ENSG00000232815, FXN, ENSG00000285130, TJP2, RFK, GCNT1, AGTPBP1, ENSG00000285907, ECM2, NINJ1, ZNF367, CDC14B, MIR1302-8, TDRD7, AL512590.3, ANP32B, AL359710.1, NIPSNAP3A, FSD1L, TMEM38B, AL807761.3, TXN, SLC31A2, FKBP15,
SLC31A1, BSPRY, RGS3, AKNA, WHRN, ENSG00000230284, TNFSF15, DELEC1, TRAF1, PTGS1, RC3H2, ZBTB26, DENND1A, NEK6, NR6A1, ENSG00000236643, OLFML2A, WDR38, RN7SL30P, AL356309.2, ZBTB43, ZBTB34, SH2D3C, ST6GALNAC6, ST6GALNAC6-1,
AL158207.2, ENSG00000288727, RAPGEF1, MED27, GTF3C4, DDX31, AL445645.1, GTF3C5, LOC105376306, ADAMTS13, SLC2A6, WDR5, ENSG00000273249, LINC01502, TMEM250, SNAPC4, SEC16A, C9orf163, ENSG00000148362, LINC02908, FUT7, TPRN, NRARP, PNPLA7, MRPL41,
MT-CO1, MT-TW, MT-TA, MT-TN, MT-TC, MT-TY, MT-ND3, MT-CO3, MT-TG, MT-TR, MT-ND4L, ARSL, STS, TBL1X, HMGN1P33, AC079171.1, OFD1, TRAPPC2, AC003035.2, GLRA2, MOSPD2, FANCB, RPL35AP37, ASB9, PIGA,
PHKA2, ENSG00000286724, SMS, KLHL15, EIF2S3, ENSG00000289472, SNRPEP9, MAGEB10, MAGEB1, GK, TAB3, DYNLT3, AL592164.2, BCOR, RNU7-164P, ZNF674-AS1, ZNF674, UBA1, CDK16, TBC1D25, HDAC6, SLC35A2, PIM2, GRIPAP1, TFE3,
WDR45, ENSG00000288053, PLP2, PRICKLE3, AC232271.1, MIR188, HUWE1, UBQLN2, FAAH2, ARHGEF9, AMER1, AL356317.2, MSN, IL2RG, ENSG00000285171, NONO, TAF1, CXCR3, NOX1, GLA, HNRNPH2, ARMCX4, TMSB15B, ENSG00000231728, ENSG00000288597,
ZCCHC18, ENSG00000289923, TSC22D3, NXT2, ACSL4, ENSG00000289365, TMEM164, AMOT, SLC25A43, RPL39, LOC107985694, UPF3B, NKAP, ENSG00000282933, STAG2, ENSG00000232412, SH2D1A, XPNPEP2, ZNF280C, RAP2C, RAP2C-AS1, ZNF449, PNMA5, HCFC1-AS1, IRAK1,
MIR718, FLNA, RPL10, TAFAZZIN, LAGE3, ENSG00000224978
